Organism: Homo sapiens
Source: KEA3, The Kinase Library library
Content: substrates predicted from peptide-array kinase motifs

Predicted substrates (859):
ABCC5, ABLIM1, ABLIM2, ABTB2, ACAP1, ACIN1, ACTA1, ACTB, ACTC1, ACTG1, ACTN1, ACTN2, ACTN3, ACTN4, ADAM10, ADCY2, ADCY5, ADCY9, ADGRL2, ADRA1A, ADRA1D, ADRA2A, ADSL, AFAP1L1, AFDN,
AGO2, AGPS, AHNAK, AKAP12, AKAP6, AKTIP, ALDOA, ALX1, ALYREF, AMFR, AMOT, ANKLE2, ANKRD10, ANKS1A, ANLN, ANXA1, APLP2, APP, APTX, AQP9, ARF1, ARF3, ARFGEF1, ARFGEF2, ARHGAP17,
ARHGAP18, ARHGAP21, ARHGAP32, ARHGAP45, ARHGDIA, ARHGEF11, ARHGEF26, ARHGEF7, ARID4B, ARL6IP4, ARMCX3, ARPC5, ARVCF, ASAP1, ASIC1, ASPSCR1, ATF2, ATG16L2, ATG4B, ATG5, ATOX1, ATP1A2, ATP2A2, ATP2B1, ATP2B2,
ATP2B4, ATP8B1, ATP8B2, ATRX, BAG6, BAIAP2L1, BASP1, BAX, BDP1, BIN1, BIVM-ERCC5, BLM, BLVRA, BMP2K, BMPR2, BNIP3, BOD1L1, BORA, BRAF, BRAP, BRD8, C2CD2L, CA2, CABIN1, CACYBP,
CAMK2G, CAMSAP1, CAMSAP2, CAMSAP3, CAPN1, CARD11, CARD9, CARHSP1, CASKIN2, CAVIN3, CBX8, CCDC6, CCDC8, CCDC85C, CCR5, CCT3, CD226, CD36, CD5, CD84, CDC42EP1, CDC42EP4, CDC7, CDCA8, CDH5,
CDK12, CDK13, CDK16, CDK17, CDK5, CDR2L, CENPC, CENPK, CEP135, CEP152, CEP170B, CERT1, CFTR, CGN, CHCHD3, CHEK2, CHGB, CHMP1A, CHRM1, CIC, CKAP2, CLASP1, CLDN18, CLINT1, CLIP1,
CLIP2, CLK2, CLK3, CLMN, CLTC, CMYA5, CNOT12, COBLL1, COL17A1, CRYBG3, CSNK2A2, CSNK2B, CSPG4, CTNNA1, CTNNB1, CTTN, CWF19L2, CYBA, CYTH2, DAB2IP, DAPK3, DAPP1, DBF4, DBNL, DCBLD1,
DCBLD2, DCLK2, DCLRE1C, DDX1, DDX20, DDX56, DENND2B, DENND4C, DGKG, DIP2A, DIP2B, DKC1, DLC1, DLG1, DLG5, DMD, DNMBP, DNPH1, DNTTIP2, DOCK10, DOCK7, DOCK9, DOK3, DRD3, DSP,
DST, DTL, DTNA, DUS2, DYNC1H1, DYNC1LI2, DYNLT1, E2F7, ECE1, ECT2, EDNRA, EEF2K, EFCAB14, EGFR, EHD1, EIF3D, EIF4G1, ELF1, ENAH, EPB41L2, EPB41L4A, EPB41L4B, EPRS1, EPS8, EPS8L1,
ERBB2, ERBB4, ERCC5, ESF1, ESPL1, ETS2, EVA1B, EVI2A, F2R, F2RL1, FAM131B, FAM161A, FANCB, FARP2, FBLIM1, FBXW2, FBXW7, FERMT2, FGD3, FGG, FHDC1, FHL1, FIP1L1, FLII, FLNA,
FLOT1, FLT3, FMNL2, FOXK1, FOXK2, FOXO1, FOXO3, FRMD4B, FRS2, FRYL, FSCN1, FTSJ1, FXYD1, G3BP1, GANAB, GAPDH, GARS1, GATAD2A, GCN1, GIPC1, GIPC3, GIT1, GIT2, GLI2, GLUL,
GNB5, GNS, GOLGA3, GORAB, GPATCH4, GPR37, GPR37L1, GPRC5A, GPRIN1, GPRIN3, GRIN1, GRK5, GSDMC, GSDME, GSR, GTF2E2, GTSE1, H1-2, H2BC10, H2BC12, H2BC12L, H2BC13, H2BC14, H2BC15, H2BC18,
H2BC21, H2BC26, H2BC4, H2BC5, H2BC6, H2BC7, H2BC8, H2BC9, H3-3A, H3-3B, H3-4, H3-7, H3C1, H3C10, H3C11, H3C12, H3C13, H3C14, H3C15, H3C2, H3C3, H3C4, H3C6, H3C7, H3C8,
HASPIN, HAUS8, HCK, HCN1, HDAC5, HDAC7, HDGFL2, HERC2, HINT1, HIRA, HIRIP3, HK2, HMGB2, HMGXB4, HNRNPA1, HNRNPA1L2, HNRNPA2B1, HNRNPA3, HNRNPC, HNRNPCL1, HNRNPCL3, HNRNPCL4, HNRNPK, HNRNPLL, HRAS,
HSP90AB1, HSPB1, HUWE1, HYCC1, HYCC2, IBTK, ICAM3, IDH2, ILF3, ILK, ILRUN, INCENP, INPP4A, INTS13, IRAK4, IRF5, IRS1, IRS2, ITGB4, ITPR2, ITPRID2, JAK1, JUP, KALRN, KATNA1,
KCNA5, KCNIP3, KCNJ13, KCNJ8, KCNMB4, KCNQ1, KHDRBS1, KIAA0586, KIAA1143, KIAA1671, KIF14, KIF20A, KIF21A, KIF23, KIF2C, KIN, KIT, KLF10, KLF12, KMT2A, KPNA2, KRAS, KRT18, LASP1, LBR,
LIMD1, LLGL1, LMNA, LMNB1, LPAR1, LRCH1, LRCH2, LRCH4, LRFN4, LRP2, LRRK2, LUC7L2, LY75, LYAR, MADD, MAGI3, MAP1LC3B, MAP3K11, MAP3K20, MAP3K7, MAP4K2, MAP4K3, MAP4K5, MAP7, MAP7D1,
MAP7D3, MARK2, MAZ, MBOAT1, MCM3, MCTP2, MECP2, MED29, MET, MICAL1, MICALL2, MINK1, MOB1A, MOB1B, MOB3A, MORC3, MORF4L2, MPHOSPH6, MRE11, MSH6, MSX2, MTA1, MTCL2, MTF2, MTMR6,
MTSS1, MTSS2, MUC1, MYBL2, MYBPC1, MYBPC2, MYG1, MYH1, MYH13, MYH2, MYH4, MYH7, MYH9, MYO10, MYO18A, MYO1D, MYO3A, MYO9B, MYOM2, MYPN, NAP1L5, NARS1, NAT10, NCAPH2, NCF1,
NCOR1, NEB, NECTIN2, NECTIN4, NEDD1, NEO1, NF2, NHSL3, NKTR, NLGN4X, NME2, NOP16, NOP58, NOS3, NOXO1, NPEPPS, NPR3, NRAS, NRF1, NSD1, NUFIP1, NUMA1, NUMB, NUP98, OBI1,
OSBPL9, P4HB, PACC1, PACS2, PACSIN2, PAK1, PAK2, PAK6, PALS1, PARD3B, PARD6B, PARP1, PARVA, PARVB, PBRM1, PDCD11, PDE3A, PDGFRA, PDHA1, PDHA2, PDLIM3, PEAR1, PEBP1, PEG3, PEX26,
PFKFB2, PGAM1, PGAM2, PHF14, PHF3, PHIP, PHRF1, PI4KA, PIKFYVE, PIM1, PIMREG, PIP4K2A, PKMYT1, PKP1, PKP2, PLA2G4A, PLCD3, PLD1, PLEC, PLEK, PLEKHA5, PLEKHG3, PLEKHH1, PLIN3, PLXNA1,
PLXNA2, PLXNA3, PLXNA4, PNP, POF1B, POLD3, POLDIP2, POLDIP3, POLR2E, POLR3D, POTEE, POTEF, POTEI, POTEJ, PPFIA1, PPHLN1, PPIA, PPIP5K1, PPL, PPP1CA, PPP2R5C, PPP2R5D, PPP6R1, PRC1, PRDX1,
PRICKLE1, PRKCA, PRKCD, PRKD2, PRKDC, PRMT5, PRPF31, PRPF38A, PRPF40A, PRR12, PRR5L, PRRC2B, PRRC2C, PSMD11, PTDSS1, PTGDR2, PTGES3, PTK2, PTPN21, PTPRA, PTTG1, PUM1, PUM2, PURA, PYM1,
QKI, RAB10, RAB25, RAB40C, RACK1, RAD54B, RAF1, RAI1, RAI14, RALGAPA2, RANBP2, RANGAP1, RAP1A, RAP1B, RAPH1, RASA1, RASAL2, RASAL3, RASGEF1A, RASGRP2, RASSF1, RBBP4, RBBP7, RBM15B, RBM25,
RBM8A, RBSN, RCOR1, RELA, REPS1, RET, REV3L, RFX7, RGS3, RHBDD1, RHBDF2, RHOBTB3, RIF1, RNF123, ROCK2, RPL10, RPL4, RPS11, RPS14, RPS2, RPS27, RPS27L, RPS6KC1, RRBP1, RRP1,
RSF1, RSL1D1, RTTN, RUBCN, SAC3D1, SACK1F, SACK1H, SAFB, SAFB2, SAMSN1, SASH1, SATB1, SCAF1, SCAMP4, SCN1A, SEC16A, SENP3, SERF2, SERPINE1, SGCA, SH2B1, SH2D4A, SH2D4B, SHB, SHC1,
SHOC2, SKAP2, SLAMF6, SLC10A2, SLC12A1, SLC12A2, SLC12A5, SLC20A2, SLC29A1, SLC2A13, SLC39A10, SLC49A4, SLC4A1, SLC6A4, SLFN11, SLK, SLTM, SMAD4, SMARCD3, SNRK, SNRPC, SNW1, SNX11, SOCS6, SON,
SPAG9, SPEN, SPIRE1, SPTAN1, SRARP, SRC, SRCAP, SREK1IP1, SRFBP1, SRGAP2, SRSF2, SRSF8, SRXN1, SSH1, SSX2IP, STAG2, STAM2, STAT1, STK10, STK11, STK26, STK39, STK4, STON2, STX4,
STXBP4, SUCLG1, SYK, SYNE2, SYNM, SYNPO2, SYNRG, SYT6, TAF2, TAF6L, TANC1, TAOK1, TAOK2, TARS1, TBC1D10C, TBC1D2B, TBC1D4, TBC1D5, TCEA1, TCF20, TCP11L1, TERF1, TERF2IP, TGM1, THRAP3,
THRB, THSD1, TICRR, TJP1, TJP2, TKT, TLN1, TMA16, TMEM169, TMIGD2, TNFRSF4, TNIK, TNKS, TNPO1, TNRC6B, TNRC6C, TNS1, TNS2, TOP1, TOPORS, TP53, TP63, TPD52L2, TPX2, TRAT1,
TRIM24, TRIM25, TRIOBP, TRIP11, TRIP12, TRMO, TRMT11, TRPM7, TRPV4, TSLIG3A, TSN, TTBK1, TTC7B, TTF1, TTF2, TTN, TTYH3, TUBA1A, TUBA1B, TUBA1C, TUBA3C, TUBA3D, TUBA3E, TUBB, TUBB2A,
TUBB2B, TUBB3, TUBB4A, TUBB4B, TUBB6, TUBB8, TYR, UBAP1, UBASH3B, UBE2O, UBXN1, UFD1, UGDH, UIMC1, UNG, UNK, UPK3BL1, USP47, USP54, UTP15, UTP25, UVRAG, VASP, VCL, VCP,
VDAC1, VEPH1, VHL, VPS13B, VPS37B, WASHC2A, WASHC2C, WDR11, WDR24, WDR37, WIPF1, WIPF2, XRCC5, XRCC6, XRN1, YBX3, YTHDF3, ZBTB1, ZBTB48, ZC3H14, ZDHHC8, ZFHX2, ZFHX3, ZFHX4, ZFYVE26,
ZMYM3, ZNF407, ZNF592, ZNF638, ZNF687, ZNF780B, ZNF830, ZNRF2, ZRSR2

Kinase: ZAK (mitogen-activated protein kinase kinase kinase 20)
